# GOBP_RRNA_MODIFICATION

Organism: Mus musculus
Source: MSigDB 2026.2.Mm, GO biological process

rRNA modification

Members (32):
Mrm1, Nop10, Rpusd3, Rpusd2, Dkc1, Nsun4, Dimt1, Tfb1m, Ftsj3, Fbll1, Nsun5, Nsun6, Rpusd4, Fdxacb1, Rpusd1, Tfb2m, Nop2, Gar1, Nat10, Emg1, Bud23, Mettl15, Fbl, Spout1, Tsr3,
Naf1, Mrm3, Mrm2, Zcchc4, Mettl5, Trmt112, Nhp2

Exact source: GO:0000154
